MIR3936HG (MIR3936 host gene)
Homo sapiens, LncTarD

Positively regulated targets (1):
- STMN1 (stathmin 1): Nasopharynx carcinoma, cell proliferation(+); Gastric cancer, cell proliferation(+); PMID 32306460
